Organism: Homo sapiens
Source: miEAA, GO Annotations indirect mature

microRNAs (1):
hsa-let-7i-5p

microRNA set: specification of ureteric bud anterior/posterior symmetry by BMP signaling pathway (GO:0072101)
